# NONHSAG017737

Organism: Homo sapiens
Source: miEAA, NPInter mature

microRNAs (10):
hsa-miR-196b-3p, hsa-miR-326, hsa-miR-330-3p, hsa-miR-3529-5p, hsa-miR-379-3p, hsa-miR-4458, hsa-miR-4500, hsa-miR-485-3p, hsa-miR-6884-5p, hsa-miR-877-3p
